GO term: UDP-glucosyltransferase activity
Species: Sus scrofa
Database: Gene Ontology annotations
Description: Catalysis of the transfer of a glucosyl group from UDP-glucose to an acceptor molecule.
Identifier: GO:0035251
Parent terms: is a UDP-glycosyltransferase activity; is a glucosyltransferase activity
Child terms with annotated genes: UDP-glucose:glycoprotein glucosyltransferase activity (2); alpha-1,4-glucan glucosyltransferase (UDP-glucose donor) activity (3); dolichyl-phosphate beta-glucosyltransferase activity (1); ceramide glucosyltransferase activity (1); glycogenin glucosyltransferase activity (2); O-fucosylpeptide 3-beta-glucosyltransferase activity (1)
Aspect: molecular function
Evidence codes: IBA biological aspect of ancestor; IEA electronic annotation

Genes annotated directly (3):
- POGLUT1 (protein O-glucosyltransferase 1): enables, IBA; IEA
- POGLUT2 (protein O-glucosyltransferase 2): enables, IEA
- POGLUT3 (protein O-glucosyltransferase 3): enables, IEA

Further genes annotated to more specific terms (10):
- UGGT2 (UDP-glucose glycoprotein glucosyltransferase 2)
- EPM2A (EPM2A glucan phosphatase, laforin)
- GYG2 (glycogenin 2)
- GYS2 (glycogen synthase 2)
- UGCG (UDP-glucose ceramide glucosyltransferase)
- GYS1 (glycogen synthase 1)
- ALG5 (ALG5 dolichyl-phosphate beta-glucosyltransferase)
- UGGT1 (UDP-glucose glycoprotein glucosyltransferase 1)
- GYG1 (glycogenin 1)
- B3GLCT (beta 3-glucosyltransferase)
